methylgalactoside transport
Escherichia coli K-12, Gene Ontology annotations

The directed movement of methylgalactoside into, out of or within a cell, or between cells, by means of some agent such as a transporter or pore. Methylgalactoside is a compound in which the H of the OH group on carbon-1 of galactose is replaced by a methyl group.

Identifier: GO:0015765
Parent terms: is a glycoside transport
Aspect: biological process
Evidence codes: IDA direct assay; IEA electronic annotation; IMP mutant phenotype

Genes annotated directly (4):
- mglB (D-galactose/methyl-galactoside ABC transporter periplasmic binding protein): acts upstream of or within, IMP PMID:6807987
- melB (melibiose:H(+)/Na(+)/Li(+) symporter): acts upstream of or within, IDA PMID:3311166
- mglA (D-galactose/methyl-galactoside ABC transporter ATP binding subunit): acts upstream of or within, IMP PMID:6807987
- mglC (D-galactose/methyl-galactoside ABC transporter membrane subunit): acts upstream of or within, IMP PMID:6807987

Complexes and other annotated entities (1):
- Beta-methyl-D-galactoside/galactose ABC transporter complex: involved in, IEA
